Phenotype: budding pattern: abnormal (sodium chloride)
Species: Saccharomyces cerevisiae S288C
Database: Saccharomyces Genome Database phenotype annotations
Parent terms: is a budding pattern: abnormal

Genes whose perturbation gives this phenotype (2):
- HOG1 (mitogen-activated protein kinase HOG1): null, classical genetics, YEPD, during the recovery phase the null mutant initiates a new bud rather than resuming growth of the pri PMID:7941729; null, homozygous diploid, YEPD, during the recovery phase the diploid null mutant shows a more random budding pattern rather than sh PMID:7941729
- PBS2 (mitogen-activated protein kinase kinase PBS2): null, classical genetics, YEPD, during the recovery phase the null mutant initiates a new bud rather than resuming growth of the pri PMID:7941729; null, homozygous diploid, YEPD, during the recovery phase the diploid null mutant shows a more random budding pattern rather than sh PMID:7941729
